TBX20 (T-box transcription factor 20)
Homo sapiens, ChEA3 tissue library, lung

Content: genes co-expressed with the factor in samples of this tissue

Co-expressed genes (300):
GATA4, RP11-415I12.2, NOP2, MYBBP1A, CTPS1, LRPPRC, IGF2BP1, FOXL2, HJURP, UTP14A, PUS7, FBXL21P, DHX37, CIP2A, MCM10, CDCA2, DDX31, RP11-22B23.1, SLC5A6, GBX2, MSH6, MAP3K14, CDCA3, GAPDH, MELK,
DDX27, ERCC6L, C1QBP, PSMD1, ORC1, NUP88, PDCD11, WDR4, CLUH, RAD51AP1, TICRR, SLC25A13, BUB1, RFC5, MSH2, SACK1D, FOXO1B, AURKB, VAX2, ELAC2, WT1, DNAJC11, PPAT, PTCD3, DDX46,
CCDC137, FANCA, POLQ, WDR3, RAD54L, PDSS1, LDHB, POLR1A, TROAP, GFM1, LARP4, CDC6, PUS1, HELLS, AKAP12, AJM1, RBM15, GPHN, TWNK, ANKRD63, RAD54B, RCC1, POLR1B, FAM43B, DDX12P,
IGF2BP3, EIF5A, CCT4, SLC16A1, CHCHD3, SART3, CTD-2139B15.1, NUP43, NCAPH, USP5, DDX21, WDR62, AC006486.9, ISL2, RP11-474G23.1, DBF4B, PPAN, NCAPG2, NUCLEOLIN, FKBP4, HNRNPAB, RBM19, ANAPC7, EXOSC3, EFTUD2,
EXO1, CLPB, NSUN2, RAD18, INCENP, FANCG, KREMEN2, KPNA2, CT62, VCP, PITX3, UBE2T, SNRPA, ADRA2C, RRM2, MRM1, SUV39H2, WRAP53, EPOP, H2AC3P, TRIM37, MYO19, ZNF280C, NCAPD2, UBE2S,
ALG8, UFSP1, CAD, H2BC13, INTS13, TRAIP, TFB2M, AFG3L2, TSR1, NUAK2, RP11-262H14.5, DLGAP5, CALR3, RTEL1, DARS2, RFC3, RIC8B, CDCA8, USP39, B4GALNT1, HROB, PMS2, MCIDAS, RP11-49P4.7, DAP3,
TRAP1, POLR2D, CTB-14A14.2, AC005307.3, URB2, NUP155, PRKDC, NUP98, GTPBP4, RP11-109L13.5, OR10AE3P, LARS2, SRPK1, HASPIN, QSOX2, DBF4, RP11-475E11.9, NMT1, DIAPH3, PARPBP, TAF2, NUP35, C19orf81, SLC4A7, WDHD1,
CHTF18, DHX34, RRP1B, TFAP2A, RPAP3, DDX11, WDR70, GART, AURKA, SCO1, PFKP, KIFC1, PGAM5, NPM1, CDK8, GEMIN5, STRAP, NKX2-5, NOLC1, PRDM13, ALYREF, RRP9, GEMIN4, DDN, XPO5,
ACAD9, CTB-60B18.22, UTP18, RPTOR, ATP6V1E2, NOL10, AC145212.1, TGIF1, ATXN7L2, PPP6R3, TEAD4, CSTF3, THADA, POLA1, TOE1, CKS1B, KIF4B, RNGTT, ZNF786, NOC2L, WDR43, USP32P3, UNCX, HAPLN2, POLR1E,
TPX2, SLC45A1, GRAMD1B, HNRNPC, FBF1, DEPDC1B, SPDL1, SRBD1, NAT10, SYCP2L, AC006538.4, NOC3L, PELP1, DENR, H2AC10P, RPE, RPS6KB2, PKMYT1, IGHMBP2, EZH2, BLM, CCT2, PRIM1, DAMA-236L13.20, UBE2C,
SMG5, MTNR1A, FANCB, BOLA2P1, U2AF2, HOXD11, PFAS, NPM3, GARIN5A, CDC20, CLNS1A, NEIL3, LIG1, EMG1, REEP4, RP5-862P8.3, NDOR1, KRT18, PLK1, NOM1, GMPS, CLTA, MYBL2, AF131216.1, UTP15,
MAGOHB, TEDC2, C5orf34, RMND1, ATAD2, AATF, REXO4, SNAP25, ABCC11, THUMPD2, ARHGEF39, WRN, AIFM1, ENO3, DEPDC1, DHX57, NUP205, HNRNPA2B1, CENPN, WDR35, AC141586.5, PTBP1, HSPA14, CLSPN, TRMT10C
